Organism: Homo sapiens
Source: Harmonizome dataset DISEASES Curated Gene-Disease Association Evidence Scores
Set type: disease
Association: gene-disease associations by integrating evidence from manual literature curation
Measurement: association by literature curation

Genes (7):
CALR, IDH1, IDH2, JAK2, MPL, TET2, THPO

Gene set: myeloma
A bone marrow cancer that affects plasma cells in which abnormal plasma cells multiply uncontrollably in the bone marrow and occasionally in other parts of the body. (Human Disease Ontology, DOID_0070004)
